Organism: Gallus gallus
Source: Gene Ontology annotations
Aspect: cellular component
Evidence codes: IBA biological aspect of ancestor; IEA electronic annotation

Genes annotated directly (6):
- PDK1: part of, IEA
- PDHB: part of, IBA; IEA
- DLAT (dihydrolipoamide S-acetyltransferase): part of, IEA; IBA
- PDHX: part of, IEA; IBA
- DLD: part of, IEA
- PDHA2: part of, IBA

GO term: pyruvate dehydrogenase complex
A multi-enzyme complex that catalyzes the oxidative decarboxylation of pyruvate to form acetyl-CoA. The complex comprises multiple copies of three enzymes referred to as E1, E2 and E3: pyruvate dehydrogenase (E1, which may be a homodimer or a heterotetramer of two alpha and two beta subunits, depending on species), dihydrolipoamide S-acetyltransferase (E2), and dihydrolipoamide dehydrogenase (E3). Additional proteins may also be present.
Identifier: GO:0045254
Synonyms: pyruvate dehydrogenase complex (lipoamide)
Parent terms: is a alpha-ketoacid dehydrogenase complex; is a acetyltransferase complex
